Nitrite (HMDB02786)
Homo sapiens, Enrichr library HMDB Metabolites

Set type: enzymes and proteins linked to a metabolite
Resource: http://www.hmdb.ca/downloads

Genes (13):
- NAPA (NSF attachment protein alpha)
- NARI
- NARZ
- NIRB
- NIRD
- NARY
- NARA
- NARH
- NARV
- NARW
- NARJ
- NRFA
- NARG
